Set: mitochondrial RNA processing
Species: Homo sapiens
Database: Harmonizome dataset GO Biological Process Annotations 2023
Description: The conversion of a primary RNA molecule transcribed from a mitochondrial genome into one or more mature RNA molecules; occurs in the mitochondrion. (Gene Ontology, GO_0000963)
Link: http://amigo.geneontology.org/amigo/term/GO_0000963
Set type: biological process
Association: gene-biological process associations from curated gene annotations
Measurement: association by literature curation

Genes (10):
FASTKD3, PNPT1, FASTKD1, FASTKD2, TRMT10C, FASTK, FASTKD5, FASTKD4, ELAC2, SUPV3L1
